Organism: Mus musculus
Source: miEAA, TransmiR Transcription factors precursor

microRNAs (254):
mmu-mir-3066, mmu-mir-7674, mmu-mir-147, mmu-mir-7077, mmu-mir-26b, mmu-mir-22, mmu-mir-7027, mmu-mir-6913, mmu-mir-207, mmu-mir-5619, mmu-mir-6933, mmu-mir-7059, mmu-mir-6541, mmu-mir-7227, mmu-mir-7237, mmu-mir-1943, mmu-mir-7091, mmu-mir-19b-1, mmu-mir-23a, mmu-mir-6914, mmu-mir-6386, mmu-mir-3081, mmu-mir-6904, mmu-mir-1970c, mmu-mir-5622,
mmu-mir-707, mmu-mir-24-1, mmu-mir-6391, mmu-mir-3093, mmu-mir-1942, mmu-mir-6539, mmu-mir-155, mmu-mir-7024, mmu-mir-7675, mmu-mir-6993, mmu-mir-1945, mmu-mir-6978, mmu-mir-342, mmu-mir-688, mmu-mir-6988, mmu-mir-3092, mmu-mir-6769b, mmu-mir-5129, mmu-mir-7672, mmu-mir-186, mmu-mir-3083b, mmu-mir-719, mmu-mir-677, mmu-mir-5116, mmu-mir-33,
mmu-mir-30c-1, mmu-mir-7676-2, mmu-mir-8119, mmu-mir-7687, mmu-mir-29c, mmu-mir-6236, mmu-mir-7115, mmu-mir-12197, mmu-mir-6954, mmu-mir-6963, mmu-mir-6905, mmu-mir-5623, mmu-mir-8099-1, mmu-mir-5135, mmu-mir-19a, mmu-mir-1668, mmu-mir-6908, mmu-mir-3473g, mmu-mir-3098, mmu-mir-6418, mmu-mir-6361, mmu-mir-7037, mmu-mir-6546, mmu-mir-7019, mmu-mir-3077,
mmu-mir-1927, mmu-mir-423, mmu-mir-6921, mmu-mir-7069, mmu-mir-6943, mmu-mir-17, mmu-mir-6952, mmu-mir-27a, mmu-mir-692-3, mmu-mir-223, mmu-mir-34a, mmu-mir-30d, mmu-mir-23b, mmu-mir-3473e, mmu-mir-339, mmu-mir-6979, mmu-mir-3091, mmu-mir-6967-2, mmu-mir-6967-1, mmu-mir-12196, mmu-mir-143, mmu-mir-7649, mmu-mir-7081, mmu-mir-326, mmu-mir-6922,
mmu-mir-9769, mmu-mir-146b, mmu-mir-8120, mmu-mir-8092, mmu-mir-7012, mmu-mir-20a, mmu-mir-6966, mmu-mir-702, mmu-mir-7665, mmu-mir-6929, mmu-mir-7226, mmu-mir-5130, mmu-mir-7035, mmu-mir-6971, mmu-mir-3073b, mmu-mir-7004, mmu-mir-92b, mmu-mir-5123, mmu-mir-1956, mmu-mir-7683, mmu-mir-7078, mmu-mir-7029, mmu-mir-1930, mmu-mir-12201, mmu-mir-7648,
mmu-mir-12181, mmu-mir-185, mmu-mir-6915, mmu-mir-3084-1, mmu-mir-6374, mmu-mir-7119, mmu-mir-682, mmu-mir-5122, mmu-mir-24-2, mmu-mir-151, mmu-mir-6984, mmu-mir-7663, mmu-mir-7090, mmu-mir-12187, mmu-mir-7670, mmu-mir-21a, mmu-mir-7058, mmu-mir-1929, mmu-mir-6353, mmu-mir-132, mmu-mir-292b, mmu-mir-1982, mmu-mir-6953, mmu-mir-7011, mmu-mir-8093,
mmu-mir-1903, mmu-mir-199a-2, mmu-mir-12193, mmu-mir-7066, mmu-mir-3473f, mmu-mir-28a, mmu-mir-6939, mmu-mir-6957, mmu-mir-692-2, mmu-mir-5624, mmu-mir-7060, mmu-mir-9-1, mmu-mir-27b, mmu-mir-3101, mmu-mir-92a-1, mmu-mir-6371, mmu-mir-145a, mmu-mir-3971, mmu-mir-7651, mmu-mir-343, mmu-mir-101c, mmu-mir-466j, mmu-mir-7023, mmu-mir-7679, mmu-mir-29a,
mmu-mir-18a, mmu-mir-6960, mmu-mir-12186, mmu-mir-7054, mmu-mir-8115, mmu-mir-7001, mmu-mir-12192, mmu-mir-330, mmu-mir-760, mmu-mir-687, mmu-mir-2861, mmu-mir-212, mmu-mir-6927, mmu-mir-6961, mmu-mir-290b, mmu-mir-12202, mmu-mir-16-1, mmu-mir-693, mmu-mir-7038, mmu-mir-6970, mmu-mir-7118, mmu-mir-8096, mmu-mir-6896, mmu-mir-7002, mmu-mir-5136,
mmu-mir-6999, mmu-mir-6907, mmu-mir-125b-2, mmu-mir-6900, mmu-mir-7028, mmu-mir-5620, mmu-mir-5617, mmu-mir-7039, mmu-mir-6928, mmu-mir-129b, mmu-mir-6376, mmu-mir-1960, mmu-mir-6958, mmu-mir-3100, mmu-mir-6977, mmu-mir-6972, mmu-mir-7671, mmu-mir-30e, mmu-mir-6359, mmu-mir-6983, mmu-mir-8098, mmu-mir-7065, mmu-mir-7042, mmu-mir-12188, mmu-mir-214,
mmu-mir-5104, mmu-mir-338, mmu-mir-7084, mmu-mir-700, mmu-mir-7057, mmu-mir-1948, mmu-mir-7a-1, mmu-mir-15a, mmu-mir-7086, mmu-mir-3471-1, mmu-mir-12191, mmu-mir-1904, mmu-mir-695, mmu-mir-5103, mmu-mir-29b-2, mmu-mir-101a, mmu-mir-7047, mmu-mir-698, mmu-mir-7052, mmu-mir-7658, mmu-mir-697, mmu-mir-6898, mmu-mir-1970b, mmu-mir-29b-1, mmu-mir-3960,
mmu-mir-3473d, mmu-mir-670, mmu-mir-1896, mmu-mir-3064

microRNA set: Stat1
